Disease: Primary sclerosing cholangitis
Species: Homo sapiens
Database: Orphanet rare diseases and associated genes
Description: Primary sclerosing cholangitis (PSC) is a rare, slowly progressive liver disease characterized by inflammation and destruction of the intra- and/or extra-hepatic bile ducts that lead to cholestasis, liver fibrosis, liver cirrhosis and ultimately liver failure.
Identifier: ORPHA:171
Parent terms: is a Sclerosing cholangitis

Associated genes (4):
- GPR35 (G protein-coupled receptor 35): major susceptibility factor, PMID:22821403
- MST1 (macrophage stimulating 1): major susceptibility factor, PMID:21151127
- SEMA4D (semaphorin 4D): disease-causing germline mutation(s), PMID:33627483
- TCF4 (transcription factor 4): major susceptibility factor, PMID:22821403
